# TBP (TATA-box binding protein)

Organism: Homo sapiens
Source: RegNetwork

Targets (1420):
NEFL, TOP1, TUBB4B, RPL29, SNRPF, MIR10B, UBAC1, ZNF48, DIO2, CCR9, PDE4D, LYG1, CCDC107, ADAMTSL1, ACTA1, HOXA9, PRDM16-DT, GRID1-AS1, CDIN1, NPY, H2BC4, COG2, CABLES1, ATG10, AQP5,
PHEX, KRTAP12-2, SHD, POU2F1, COL8A1, GADD45B, CAND2, RBM39, CELA1, MRPS18B, GH1, NCOA1, HSPA5, MAST4, DPP10, CEACAM6, EGR2, DPP9, NSL1, SNHG7, MED12L, SULT1A2, MIR212, MAPRE1, MYO18A,
ADAMTSL4, OTUB2, TIMM8A, CLRN1-AS1, RPS18, BORCS6, ABT1, HSPA1B, KRTAP4-1, CKM, TLE3, PRPH, ABCA1, LCE5A, ATF4, RHOB, RNASE7, POLR2A, SRSF3, FDFT1, LINC00558, CCDC148-AS1, GSX1, AGBL5, DLK2,
TAL1, TMEM119, BEND3, CRP, THAP7-AS1, KRTAP3-1, OPTN, CCL14, PRNP, GAS5, ZIC5, DACH2, GSTA4, NEFM, LOC100270746, INPP4B, HCST, ZIC1, CRYBG1, PLCG2, LIN28B, MYOD1, MYH11, HSPA1A, DNAJB4,
HLA-DQB1, ERCC1, SNAR-G2, NACC1, BLNK, H3C4, LINC00710, RNF138P1, OLIG3, TLR10, H1-1, GTF2B, ALDH4A1, PRSS1, THAP7, POU3F2, HYAL6P, KRTDAP, IL4I1, NUFIP2, DMKN, BACH1, LMO2, KRTAP6-3, RPS26,
PCP4L1, PRR16, KRT83, LSR, CREB3L1, P2RY10, ITGB1BP1, NDUFS7, TFF1, CPLX2, PRDM11, BRD2, FBXO31, SDHC, CKAP4, TM4SF20, HOXA3, MIR9-2HG, MAB21L2, SLC45A3, ACOD1, LASP1, KRT81, NPR1, FOXP1,
KRT39, IMMP1L, PDE4B, ZC3H7A, HOXD9, MIR4793, RPS6, MORC2, SNORA63, SOAT2, LPO, SRF, CALML3, LCN15, MT3, IFI27, FETUB, SERPINB3, RPL15, VIP, IKZF1, GSDMA, CCM2, HNRNPA2B1, FTL,
CTNNA3, GSC, TRAF3, GPR132, TAF11, STAT5A, SIX2, CREG1, POP5, IGSF6, MED16, TSPAN6, SNHG9, RDX, H2AC14, HOXA10-HOXA9, LEAP2, ZNF219, ATP1B2, JAG1, MIR196A2, NEAT1, CCNK, TLR7, MT4,
NDRG2, KMT2E-AS1, DRD1, MDM4, SEPHS2, TMPRSS11E, PABPC4, RPLP0, IRAG2, PIAS1, SELENOP, ITGAX, CRNN, HNRNPC, ICAM5, HOXC4, CD22, QSOX1, TWIST1, GCC1, PALS2, COL11A2, TUBA1A, LGI4, H2AC4,
SRSF6, HBEGF, HNRNPH1, STK26, NCKAP5, OTP, GTF2E1, CEBPA, PPP6R3, CD19, BHLHE40-AS1, MAGEA2, RELA, HOXC6, STX5, OAZ1, HBB, CORO1A, SRSF2, CHD8, AHR, BCLAF1, IER5, MIR1248, MT1X,
FOXF2, H3C12, LOX, KLHL30, RPL13AP5, H4C14, KLK8, TRMT6, STX8, VPS11, HOXC12, SACM1L, LINC01913, STAP1, MOGAT3, CSRP3, NKG7, NEDD4, PPP1R10, CLEC17A, TAF1L, H2AC8, COL5A2, PRDM12, H3C8,
GABRE, KRTAP10-7, MYL11, MOGAT2, PRMT5, LIMS2, RUNX3, PTPN7, SFRP4, RHOBTB1, RPSA, FOXO4, RGS4, HNRNPR, VTRNA1-2, PLXDC1, MPO, H2AC19, CDH6, IGFBP3, SEMA3A, ROCK1P1, TLR6, GUCA2A, TBX21,
HJV, MYH14, SMIM5, SLC25A22, DEGS2, H2BC21, MGST2, H4C2, MYT1L, LDB1, DMD, FAHD2B, RNF4, MORN4, STAR, HERPUD1, DCN, SERPINA1, HLF, ARRDC3, CDC25B, MMP10, LOC643542, CCL4L1, RECQL5,
MLPH, RPL12, HLA-DPA1, STC1, NPIPA1, NXF3, WDR44, CSRNP2, TCHH, PPP1R1C, PSMB9, CPN2, LIPG, MIR3928, GDNF, MMD, TESC, CTAG2, ALDOB, ALDOC, NIPBL-DT, PRLH, UBTF, MYH4, TAF10,
H4C8, SPINDOC, OR4A47, PRR15L, RNU11, BPIFA1, MYC, TOB2, SNORA81, BCL2A1, SUGP1, BAIAP2, ELK3, CCL8, RAMP1, KRT10, DSC2, NR3C1, DYNC1H1, ZCCHC7, COL10A1, LINC00908, GCG, MAP1LC3B, TEAD1,
PSMC2, H2AC13, PLPP1, PAK3, HLA-DQA1, NETO1, ZFP36L2, C3, B2M, TBC1D16, SLC22A8, MYF5, PNN, CHI3L1, CIMAP1A, IL10, HSF1, CCN3, PLCD1, PPP1R12A, SULT2A1, H2BC12, HNRNPA1P10, SERPINF2, H3C14,
RUNX1T1, NFYB, HNRNPDL, UCHL1, SNORD98, SPI1, CLNK, SDE2, NLE1, RNU4ATAC, H2AC17, KLK9, SRSF7, LINC00324, CD37, ZNF175, SNHG3, TTC9C, KRTAP9-4, JUND, RASAL3, MYLIP, PSMB3, FADS3, RPS2,
GPR87, MAU2, SLC35G6, POC1B, SHROOM4, NPR3, CCN2, SNHG5, CIITA, RUNX2, H3C6, SOSTDC1, GPR50, THSD7B, KRTAP1-3, SNORA4, SLC6A13, HIVEP3, KRTAP12-1, MIR3668, ZNF460, HLA-DRB1, CA1, POLR3E, MAN1C1,
H2BC13, AKR1C1, LIX1L, CIRBP, LDHAL6B, SNAPC4, DSG1, KLF1, PPP1R15A, PLEKHG2, ITGB1BP2, NADK2, GTF2H2, CXCL16, OFD1, C1orf54, MYOM1, JUNB, HES6, TSC22D3, TMEM178A, FOXE3, NRIP3, KRTAP13-4, MIR219A1,
ZMYND8, GTF2F2, H1-3, CCNF, H2AC12, LINC00189, UBC, DENND2B, SAT1, AKR1C3, SHISA2, SERPINB2, DOCK8-AS1, KRT13, BIN2, SOX3, PDGFA-DT, AFMID, PCAT6, FUS, C5orf58, WNT5A, EIF2S2, NPS, TAF1A,
KCNK3, CPO, CLU, MYOG, BCAS1, CRHBP, MIR132, GADD45G, ST7L, HTR1B, KDM5A, SRL, RBM3, POU2F2, TEX15, MIR4721, CGB2, TBX3, SNORD97, TBP, MAPKAPK2, CLTC, TAF12, MAFA, DMTN,
GCLC, RPS3A, ARSB, EYA1, SP9, TUBA4B, GPR158-AS1, LIMK1, MIR3064, MIR195, CCNB1, RPL37A, HCG11, IL22, H3C2, SNORA78, SERPINB7, PRMT1, EBI3, TKTL1, C12orf57, TFRC, EIF1, MLH1, MIR4785,
CAPG, RPLP1, RGS1, ASGR1, ZEB2-AS1, CA5A, GOLPH3L, IL1RAPL1, GLMN, EPHA1, DBH, AZIN1, SCRT2, LCN1, E2F1, TUBA1C, KRTAP4-7, KRT86, CCL23, EGR3, CD79A, SLC14A1, G6PC1, SNRNP27, CDKN1A,
SBSN, GPR55, MYH8, FCER2, SNORD48, NKX1-2, PSMA1, BRCA1, ERBB3, HIP1R, HLA-DQA2, GATA3, SCAND3, TBX15, RNU12, CHRD, BMP2, IL7, ANG, SCEL, ZSWIM7, LINC00693, POLG2, TSC22D1, MAGEA12,
SULT1A1, KRTAP16-1, BRF1, IGFBP4, PLEK, WNT9A, BRF2, AGFG2, IL1R2, HSPB3, LINC02911, VHRT, MKNK2, OR6C3, RPS8, ZBTB37, TP53, TAF7L, EVL, AIG1, CALB2, CBLN4, SRPK3, H2AC16, H2AC15,
FREM2, SKAP1, DDX5, LINC01102, KLHL1, RAB5B, RPL3, DRAP1, TATDN3, OR6K2, TMEM107, ART3, LINC01132, RAMAC, SOX2, MYH6, RPL41, DNASE2, USP20, GNA15, SP1, PTMA, H3C3, SVIL, CALML5,
HAMP, WDR62, HLA-DMA, EDF1, ANXA1, RPL10A, TAGLN, POLR2J3, AMDHD1, RPS29, FAM86DP, NLGN1, SNAPC1, PPP1R3C, ASB4, NEUROG2, ZNF184, TAF4B, ZNF805, C1QL3, MGP, SLC9A1, ACAN, KRTAP12-4, CD74,
MMACHC, MTRNR2L1, HBD, PYY2, CEACAM5, MIR5047, CACNB2, NRGN, SPIB, CEACAM1, NNT, P2RY11, KRTAP10-6, ANK1, H2AX, IMPA2, GJB1, ALG9, RMRP, EPS8L2, THBS1, RAB3IL1, SNORD26, ETV4, PRDX1,
H3-3B, DMRT2, H2BC14, BAHCC1, KNL1, H3C15, TCTA, KCNV1, KRT14, MORF4L1, RPS20, TRIM7, POLDIP3, ZNF503-AS2, RBP2, GOLPH3, XK, LINC00486, MSS51, H2AC11, KRT26, CRYZL1, H2BC9, JMJD6, SYVN1,
ASGR2, SRCAP, SHF, RNF223, MYNN, SNHG32, GRM4, CAP2, MYL1, MYO7A, CUTALP, SPTLC3, MAFB, DMAC2, HLA-DMB, NOTUM, RMI2, KRT16, SYNCRIP, SNORA50C, LMBRD1, APOBEC3H, UPK1B, VIM, YIF1B,
NCOA3, KLHL40, KRTAP9-9, AGXT, POLG, TFAP2A-AS1, SNHG1, HLA-DPB1, FERMT1, TOB1, DTNB, CBX5, STRC, C5orf63, RPL37, RAB38, RPL10, MMP11, ZNF827, ITPR1, CX3CL1, HOXD10, ASCL1, C16orf54, H2AC1,
OR51E2, ZBTB4, MMP13, KRTAP4-2, ADAMTS8, DNAJB2, PATZ1, GRAMD1B, SULT1A4, OR2B2, ERMN, RASAL2-AS1, MRGPRF, FBXO17, HMGB1, SLC4A9, TAMALIN, PIGZ, TMEM258, DES, NIBAN3, H2BC18, APOL4, HES7, H3C10,
GPRC5C, H2BC17, ZC2HC1B, PTPRB, TAF1C, DPEP1, GTF2A1, RAB11A, SNORD88C, NSD2, RTBDN, ZBTB16, TAF1, MDM2, CLCN1, GTF3C3, NUP214, UQCRC2, H2AJ, HEPACAM, ID1, CSAG1, SLC39A5, OMG, SNORD25,
FOS, MBNL1-AS1, VTRNA1-3, HLA-DRA, DSC1, ITGAL, NPM1, SP140, FUT6, HSPB6, ZNF821, KLK7, BPIFB3, CASP14, KIRREL3-AS2, CSH2, PCNA, CRLS1, TMEM233, ZNF608, SPAG7, CEP170P1, C19orf48P, MS4A13, CES1,
MIR1231, CAPS, ANKRD30BL, JDP2, POU2AF1, CCN1, POU3F4, KRT19, EPB41L2, HBE1, LRSAM1, SNHG29, SRRM2-AS1, ID2, DHRS2, BLOC1S2, SLC35D4, FTCD, MYF6, SLC2A5, TBC1D1, CCL4L2, SMIM32, EGFL7, SUB1,
HOXA4, ELN, LINC01994, SDR42E1, TAF5, MYH13, HNF4G, ZNF76, TKFC, WDR74, KLHL27, APOB, LAMA4, ILF2, BTAF1, LIF, KRTAP4-9, UNC45B, GTF2E2, IGF2, POU4F1, MMP3, CREM, CCDC183, H4C6,
H2AC7, LAPTM5, RPL11, AOC3, CSKMT, EBF3, DNAAF4-CCPG1, SGTB, P2RY2, CCNB1IP1, GPR37, H2BC6, NF1, HOOK2, H2AC20, OGFRL1, SLC20A1, SLC43A2, SCAF1, ST8SIA2, XG, KL, KRTAP2-4, FGD2, TPPP2,
MEIS1-AS3, CXCR4, FBXO36, PTPDC1, H1-5, MYH3, PSMD5, KIF16B, FMC1, PPBP, HSP90AB1, AFTPH, IL11, RNU6ATAC, H4C9, SMARCC2, FGF19, ZBTB32, SOD1, PIAS3, PARP16, C1QTNF3, NR5A1, PRKCB, S100A8,
TRIP4, SNHG17, SERPINB5, ADAMTS4, APOH, H2BC8, VCL, DKK3, MYO16, LRRC32, ORAI3, IFRD1, RPPH1, CYP1A1, H2BC5, MIR615, CGA, LEF1, BAHD1, NUCLEOLIN, LOC728743, CARNS1, PRMT8, MIR611, ANXA2,
KRTAP21-1, CALM2, TRIM73, RING1, FAM86EP, SNORD54, CD69, GJA5, STX17, NFKBIZ, IL36A, POU4F3, LINC01619, TLR1, H2AC21, SFPQ, RPTN, ZNF280A, TERC, KLK6, POU1F1, GUCY1B2, SLC13A5, DNAJB14, MIDEAS,
NXF1, JTB, HES1, KRT75, FUT3, HAP1, MMP20, TGFB2-AS1, H2BC1, MYO3B, OTOR, KRTAP9-1, NPPA, TAF13, PERP, FRMD6, EIF4A2, SHH, DLGAP1, ASH2L, DGKH, SCGB1C2, RIPOR3, FAXDC2, VPS52,
CDX1, LY6G6E, INVS, SERPINB13, EEF1A1, ITIH2, KLK11, CSH1, MAT2A, ATP6V1C2, KRT15, TCIM, MIP, PTGES3L-AARSD1, NKX2-5, MSC, KRTAP2-1, SNORD104, MT1A, PTGS1, IL17A, RPL23A, NR0B1, RNASE4, DHX9,
HCFC1, TRAM2, FN1, TMSB10, ELAVL3, DIAPH3-AS1, C2CD4A, PTPRS, GTF2A2, WBP4, HMGN4, CRB1, TRPS1, KRTAP9-2, CCL7, DNAJC5G, RBM24, KRTAP12-3, H3C1, PRCD, KRT17, BCL2, TM4SF5, MCM2, DSG3,
KRT6A, RIPK4, TP53AIP1, RFX4, GPX2, CSF2, ZFAS1, FAM76B, DACT3-AS1, ENTPD1, LINC00837, HAUS3, H2BC7, RPL8, PAX5, SCGB1C1, NOL12, BUB1, ACTB, TAF1B, DPP10-AS1, TNFRSF17, DKK2, MEIOB, NDP,
UBXN11, TIA1, H2BC10, DOK7, ORC4, NAV1, ALOXE3, HOXB2, CUL3, HOXB9, RSPH1, SLC27A4, ATF3, PPP1R13B, KRTAP9-3, TAOK2, HOXA11, H4C3, KRTAP4-4, MLIP, NEK6, DDX17, MIR3912, SQSTM1, SLC26A3,
APOBEC2, AMD1, DLK1, RASSF8-AS1, LRG1, CRTAC1, PTPN3, CORO1C, KLK10, CALM1, CHCHD7, DPM1, PDYN, ARID5B, LY86, HS6ST1, FATE1, MIR497, TRDN, RPL36, SNORD2, CYP1B1, FXYD3, KANSL1, COL13A1,
CCDC38, IL17F, ESR1, H1-4, S100A9, FAM221A, GPR183, HMGN2, CAPN8, MTDH, SPN, SMAP2, LINC01623, AFP, MYO1B, RPS12, CPNE5, SERPINE1, ACTRT3, FUT5, FGF23, ADAMTSL2, SFXN2, CLLU1, ATOH8,
SNORD74, MIR146B, NPHS1, RPL13A, MIR2113, NACA, REL, SRGN, SYT1, GSX2, LINC01116, ALB, REN, PBX1, ENAH, S100G, EEF2, RPS27, H3C11, IRF2, AGPAT4, FABP3, HOXA10, HTT, PTPRC,
COL19A1, GRAP2, KRT31, IGFLR1, H4C4, KCTD6, HSPA6, H2BC3, AQP8, NKIRAS1, H4C16, NHLH1, TMEM259, EPO, ASPSCR1, BTG1, IL21R, CYCS, PEX5L, HMX3, KAZALD1, LAT, SLC16A14, KAT6B, IL6,
SLCO5A1, PIK3AP1, RCC1, KRTAP10-1, PROM2, ARL6IP1, MMRN2, ZFP36, CFAP418, HOXB8, SNHG12, MPZL1, NFATC2, JUN, CRHR2, GPC5, KCNQ1DN, PTPN21, SLC13A3, LOC401463, DR1, SAMD14, ICAM4, ADTRP, H3-4,
CCL4, PRKCE, DMBT1, TRIM41, ST6GALNAC1, H1-2, ZNF587, PDGFRB, TRIM2, LAMA3, SNORD12C, GNAZ, ZDHHC24, LTA4H, METAP1D, CPB1, WDR54, NAPSA, USF3, FLG2, CACNG4, FOXP3, RRP8, FTHL17, DENND1C,
LAT2, HNRNPA1, DARS1, HNRNPK, ZNF385B, H2AZ1, LMOD1, H2BC26, TM4SF1, MSX1, CSHL1, KRTAP8-1, SIAH1, MYH1, IYD, DYNC2LI1, MRC1, SDF2L1, ADRB2, IL27RA, SNAPC2, APP, GRIN2D, PNLIP, AMPD1,
FSHB, COX15, CNOT1, HNRNPH3, DNAJB1, RAB2A, UBE2S, B4GAT1, ARMC6, ARRDC2, GALNT4, AZIN2, GLTPD2, GRHL3, PEX19, H2AC6, HSH2D, AKAP3, ARHGAP32, PFN4, COL6A1, YWHAE, PMF1, LINC00865, LEP,
TF, ECD, NR0B2, CD7, PTHLH, BRINP2, CCR10, H2BC15, HPSE2, H2AC18, KRT33A, MALAT1, PRPF4, METTL26, CKB, P4HA1, PDGFB, NTRK3-AS1, COL26A1, TNS4, AQP2, CITED2, ING1, H4C13, TMPO-AS1,
CXXC1, PURPL, HOXC5, ZNFX1, ENDOU, COL1A2, ZIM2, H2AC25, PTDSS1, BIN1, RABL6, MYEOV, YWHAZ, RND3, SCX, BCL3, ETV6, GAPDH, SNORD60, TNF, KRTAP17-1, TTI2, FMO5, RUVBL1, LRPPRC,
MAGEA3, HOXD4, KLHL14, H4C5, PAX6, FGL1, RPS9, ETFB, CRCT1, RXRA, ZNF280D, FBXL7, MIR202, PTGES3L, PARP2, RLN3, SNORA57, ICAM3, OSGEP, BDKRB1, CUX2, TLDC2, RB1, KRTAP2-2, TGM3,
RPS5, HOXD12, KRT20, GPR18, VTRNA1-1, GRIN2C, CEACAM21, MEOX1, ANP32E, MYL2, IL12RB1, ADIRF, CD70, NASP, KRT32, H2BC11, KLK5, SLC3A2, KRT73, MIR143
